# DYRK2 (dual specificity tyrosine phosphorylation regulated kinase 2)

Organism: Homo sapiens
Source: KEA3, mentha library
Content: binding partners from mentha

Interacting proteins (58):
RPL7A, RNF8, DCAF5, AKAP12, DAP3, SSBP2, ZBTB9, MDM2, ATM, PDHB, DLST, NR1I2, DDB1, KATNA1, TTN, KIF3C, RPL18, APP, DCAF1, RPLP0, XPNPEP3, RTN1, NPM1, HSPA1A, RPS2,
TUBA1C, IKZF1, HNRNPU, KXD1, FSBP, RPL7, RPA1, SIAH2, ACCS, HSP90AA1, LZTS2, UBR5, RPL4, TBK1, MOAP1, PCMT1, WDR62, STK4, HSPA6, DYRK4, HSPA8, HSPA5, RAD54B, TERT, SLC25A3,
KIF3B, SAV1, DCAF7, SP100, RB1CC1, TUBA3D, HSP90AB1, RBMXL2
